Organism: Saccharomyces cerevisiae S288C
Source: Saccharomyces Genome Database phenotype annotations
Further genes annotated only to more specific terms: 937

Genes whose perturbation gives this phenotype (3):
- ERP1 (Erp1p): overexpression, classical genetics PMID:16847257
- RIM15 (protein kinase RIM15): overexpression, classical genetics, acetic acid (4.2g/L) PMID:38539794
- EMC1 (Emc1p): overexpression, classical genetics PMID:16847257

Phenotype: oxidative stress resistance: increased
The level of resistance to oxidative stress.
Child terms with annotated genes: oxidative stress resistance: increased (hydrogen peroxide) (400); oxidative stress resistance: increased (paraquat) (578); oxidative stress resistance: increased (tert-butyl hydroperoxide) (4); oxidative stress resistance: increased (1,1'-azobis(N,N-dimethylformamide)) (4); oxidative stress resistance: increased (menadione) (13); oxidative stress resistance: increased (ethanol | hydrogen peroxide) (1); oxidative stress resistance: increased (cadmium sulfate) (3); oxidative stress resistance: increased (1,4-naphthoquinone) (1); oxidative stress resistance: increased (4-nitroquinoline N-oxide) (1); oxidative stress resistance: increased (diethyl maleate) (1)
